Organism: Homo sapiens
Source: Gene Ontology annotations
Aspect: biological process
Evidence codes: IDA direct assay; IEA electronic annotation; IGI genetic interaction; IMP mutant phenotype; NAS non-traceable author statement; TAS traceable author statement

Genes annotated directly (8):
- CDKN2A (cyclin dependent kinase inhibitor 2A): involved in, IMP (has input PRKN) PMID:25217637
- PARL (presenilin associated rhomboid like): involved in, IGI with PRKN, PINK1 (has input PRKN; has input PINK1) PMID:21355049; NAS (has input PINK1) PMID:24522549; IDA PMID:29301859
- PRKN (parkin RBR E3 ubiquitin protein ligase): involved in, NAS PMID:20890124
- SREBF1 (sterol regulatory element binding transcription factor 1): involved in, IMP (has input PRKN) PMID:24912190
- BNIP3L (BCL2 interacting protein 3 like): involved in, IEA
- PINK1 (PTEN induced kinase 1): involved in, IGI with PINK1 (occurs in dopaminergic neuron; has input PRKN) PMID:21508222; IMP (has input PRKN) PMID:23212910
- ATP5IF1 (ATP synthase inhibitory factor subunit 1): involved in, IMP (part of regulation of autophagy of mitochondrion; has input PRKN) PMID:24005319
- HAX1 (HCLS1 associated protein X-1): involved in, TAS (has input HTRA2) PMID:24522549

Further genes annotated to more specific terms (44):
ABLIM3, ADCY10, ARIH2, ATG13, BAG3, BAG4, BAP1, C11orf65, CSNK2A2, DNAJA1, FBXW7, FZD5, GSK3A, GZMB, HPS4, HSPA1L, HTRA2, HUWE1, LEPROT, LMAN1, LRRK2, MAPK8, MAPT, MICALL2, NMT1,
NPEPPS, PRKAA1, RAC2, RHOU, RNF31, SAE1, SH3GLB1, SIAH3, SIRT4, SREBF2, TOMM7, TOMM70, UBE2D3, UBE2J2, UBE2L3, UBL4B, UBL5, USP36, VPS11

GO term: regulation of protein localization to mitochondrion
Any process that modulates the frequency, rate or extent of protein localization to mitochondrion.
Identifier: GO:1903747
Parent terms: is a regulation of protein localization
Regulates: regulates protein localization to mitochondrion
Child terms with annotated genes: negative regulation of protein localization to mitochondrion (9); positive regulation of protein localization to mitochondrion (36)
